Phenotype: normal histone H3-K36 methylation during vegetative growth
Species: Schizosaccharomyces pombe
Database: PomBase single-locus phenotype annotations
Description: A cellular process phenotype observed in the vegetative growth phase of the life cycle in which methylation of lysine at position 36 of histone H3 is normal (i.e. indistinguishable from wild type).
Identifier: FYPO:0002920
Synonyms: normal histone H3 K36 methylation during vegetative growth; normal histone H3K36me during vegetative growth; normal histone lysine H3 K36 methylation during vegetative growth
Parent terms: is a normal histone methylation during vegetative growth

Genes whose perturbation gives this phenotype (3):
- paf1 (RNA polymerase II-associated Paf1 complex protein): paf1delta (deletion, Western blot assay) PMID:24100010
- prf1 (RNA polymerase II-associated Paf1 complex protein): prf1delta (deletion, Western blot assay) PMID:24100010
- rhp6 (ubiquitin-conjugating enzyme E2 2): rhp6delta (deletion, Western blot assay) PMID:24100010
